GO term: methylglyoxal synthase activity
Species: Macaca mulatta
Database: Gene Ontology annotations
Description: Catalysis of the reaction: glycerone phosphate = methylglyoxal + phosphate.
Identifier: GO:0008929
Parent terms: is a carbon-oxygen lyase activity, acting on phosphates
Aspect: molecular function
Evidence codes: IEA electronic annotation; ISS sequence or structural similarity

Genes annotated directly (1):
- TPI1 (triosephosphate isomerase 1): enables, IEA; ISS
